Gene list: rho-associated-kinases
Species: Homo sapiens
Database: Harmonizome dataset Phosphosite Textmining Biological Term Annotations
Set type: biological term
Association: protein-biological term associations by occurrence of biological term in abstracts of publications describing phosphosite on protein
Measurement: association by text-mining

Genes (79):
PXN PFN2 SMAD3 KCNK3 PPP1R14A LIMK1 ANXA1 RPS6 STAT5B MAPK3 MAPK1 DNM1L PTEN PTPRE SOX9 PTK2 ROCK2 PKN1 MSN MTOR STAT5A PPP1R12A PFN1 MAPK14 NPM1
EZR VASP IRF4 RND3 ROCK1 DPYSL2 RPS6KB1 YAP1 CAV1 DAPK3 CNN3 DES STK4 IRS1 TNNT2 RELA NOS3 LATS1 VIM CALD1 PTK2B RB1 ARHGAP24 PDGFRB GFAP
RHOA TNNI3 PRKD1 STK3 MAPT DIAPH3 LIMK2 EGFR ITGB3 PKN2 ARHGAP35 DSTN TIAM2 SH3GL2 SORL1 RDX ADD1 SRC MYL12B PARD3 ELK1 TSC2 FHOD1 AKT1 MARCKS
ARHGEF2 CNN1 CFL1 MYL9
